# double-strand break repair via nonhomologous end joining

Organism: Aspergillus nidulans FGSC A4
Source: Gene Ontology annotations
Aspect: biological process
Evidence codes: IBA biological aspect of ancestor; IEA electronic annotation

The repair of a double-strand break in DNA in which the two broken ends are rejoined with little or no sequence complementarity. Information at the DNA ends may be lost due to the modification of broken DNA ends. This term covers instances of separate pathways, called classical (or canonical) and alternative nonhomologous end joining (C-NHEJ and A-NHEJ). These in turn may further branch into sub-pathways, but evidence is still unclear.

Genes annotated directly (2):
- ANIA_03619 (MRX complex DNA-binding subunit): involved in, IEA
- ANIA_07325 (DNA-directed DNA polymerase delta POL3): involved in, IEA

Genes annotated directly: involved in, IBA (7):
ANIA_00437, ANIA_01231, ANIA_05751, ANIA_06114, ANIA_08014, ANIA_10962, lig4

Genes annotated directly: involved in, IBA; IEA (4):
ANIA_00556, ANIA_04519, ku70, ku80

Further genes annotated to more specific terms (1):
- ANIA_04161 (SOS response-associated peptidase)

Identifier: GO:0006303
Synonyms: NHEJ
Parent terms: is a double-strand break repair
Child terms with annotated genes: double-strand break repair via classical nonhomologous end joining (1); double-strand break repair via alternative nonhomologous end joining (1)
